# 3-deoxy-7-phosphoheptulonate synthase activity

Organism: Pseudomonas aeruginosa PAO1
Source: Gene Ontology annotations
Aspect: molecular function
Evidence codes: IBA biological aspect of ancestor; IEA electronic annotation

Catalysis of the reaction: D-erythrose 4-phosphate + H2O + phosphoenolpyruvate = 7-phospho-2-dehydro-3-deoxy-D-arabino-heptonate + phosphate.

Genes annotated directly: enables, IEA; IBA (4):
PA1750, PA2943, phzC1, PA2843

Identifier: GO:0003849
Synonyms: 2-dehydro-3-deoxyphosphoheptonate aldolase activity
Parent terms: is a transferase activity, transferring alkyl or aryl (other than methyl) groups
